GO term: monosaccharide binding
Species: Danio rerio
Database: Gene Ontology annotations
Description: Binding to a monosaccharide. Monosaccharides are the simplest carbohydrates; they are polyhydroxy aldehydes H[CH(OH)]nC(=O)H or polyhydroxy ketones H[CHOH]nC(=O)[CHOH]mH with three or more carbon atoms. They form the constitutional repeating units of oligo- and polysaccharides.
Identifier: GO:0048029
Parent terms: is a carbohydrate binding; is a small molecule binding
Child terms with annotated genes: D-glucose binding (2); D-mannose binding (4); L-ascorbic acid binding (17); fucose binding (5)
Aspect: molecular function
Evidence codes: IEA electronic annotation

Genes annotated directly (1):
- fuom (fucose mutarotase): enables, IEA

Further genes annotated to more specific terms (26):
aep1, colec11, egln1a, egln1b, egln2, egln3, gck, hkdc1, lman2, mrc1a, ogfod1, ogfod2, ogfod3, p3h1, p3h2, p3h3, p4ha1a, p4ha1b, p4ha2, p4ha3, p4htmb, plod1a, si:ch1073-376c22.1, si:ch211-215k15.4, si:ch73-359m17.2,
zgc:152670
